# ZSCAN5B (zinc finger and SCAN domain containing 5B)

Organism: Homo sapiens
Source: ChEA3 tissue library, hematopoietic
Content: genes co-expressed with the factor in samples of this tissue

Co-expressed genes (300):
ASNSP4, TMSB10P2, TAS2R13, RP11-377D9.1, TP53TG3C, AC136612.1, TPRKBP1, RP11-32P22.1, OR6B3, KDM4E, VAMP4, TBPL1, RP11-810P12.6, RP3-412A9.15, FKBP4P6, LY6H, RLIG1, ACTG1P10, PPFIA3, RP1-172B20.6, AC003080.4, RPL9P28, RP11-10F11.4, GATB, VN1R10P,
PPM1M, CIBAR1P1, MRM3P1, TUBGCP3, EIF4EP5, NHERF4, RP11-407P18.1, RP11-569H17.1, RP11-285A15.1, RP11-313I2.8, OR14C36, MYO5BP3, RP11-452G18.1, DUXAP1, OR51A1P, MYO5B, HSP90B2P, RP11-138H8.4, RP11-108B14.1, ACTR3BP6, SLC2AXP1, QRFPR, CRYBA2, TPT1P2, CNPY1,
RP11-1E11.1, GLUD1P5, TMEM203, ADIPOR1P1, RP11-72K17.1, RP4-591B8.3, RP11-416N13.1, CTD-3193K9.1, RP11-504G3.4, ZNF815P, FMO8P, RP11-16O13.1, B3GALNT2P1, KRT40, PSG11, MIR1915HG, ZSWIM9, RP3-469D22.1, OR52J1P, MARK2P10, RP11-279E1.1, RPF2P2, RP11-463H24.1, TP53TG3, NPIPA3,
HMGB1P28, PRND, SERINC4, FHL1, NPM2, FABP3P2, OR2S1P, CEP128, RP11-533K11.1, ELOCP3, HSPB3, CTD-2210A23.1, EMCN, RPL34P23, SCN10A, OR13C7, CTC-447K7.1, CISD1P1, BRD9P2, TRIM31, CCT5P1, HSPE1P22, PSG10P, RFT1, NPM1P14,
KCTD8, ARL14, RP11-21I4.2, ELSPBP1, RP1-154J13.3, RP1-215K18.4, RP11-536P16.8, XPNPEP1, MEMO1P4, GCNT1P4, RP11-54P19.1, IGLVVI-25-1, RP11-536P16.4, OR4X1, OR51F5P, OR2V2, YR211F11.2, NKX1-1, SPRR4, OR51A2, GAS2L1P1, GAST, AC002069.6, RAB5CP2, NMNAT1P5,
OR2H4P, GPR6, CH17-118O6.4, EML6, RP11-263F14.3, LL0XNC01-131B10.2, OR52J2P, OR10D1P, RP11-31H15.2, AC079809.2, CCT8L2, CTC-320C6.1, RP11-402P6.3, RP11-402P6.4, OR7A11P, RPL5P21, FOXN3P1, SPMAP2, APCS, AC097463.1, KLHL38, CSAG4, UBE2MP1, DUXAP6, OSBPL9P4,
COX6B1P6, PRAMEF8, ASS1P7, RP3-347M6.2, NEUROD6, RFPL4AP1, RP11-1379J22.7, BCL9P1, OR2L3, RP11-598O8.1, CGB3, MROH2B, IL22RA1, RPL31P54, OR2J2, GCNT2, FAM187B, OR51F4P, ADAM24P, ELOA3BP, LRP1B, RP11-1H8.6, RP11-521C20.1, SNCB, AKR1B10P1,
AC024082.3, AC004945.1, RP11-707E21.1, TCP11, GPR15LG, RP11-348M3.2, HSD3BP5, RP11-146E13.5, OR6V1, HAO2, OPN4, RP4-570O12.2, ASB9P1, AGR3, ZNF402P, OR8K2P, SRD5A3P1, HMGB1P25, ZNF733P, RP11-462H3.2, BARHL1, RP11-432M8.14, OR7E155P, AC018641.7, RP4-808O4.2,
OR2L5, RP11-959F10.4, TRAV29DV5, PPP1R26P4, RP1-153P14.3, ZNF859P, BORCS7, RP5-1158E12.2, FGF20, VN1R68P, SNX18P1Y, MTCYBP12, OSBPL9P3, OR11G2, CUL7, GREP1, SMARCE1P4, RBMXL3, HARBI1, ZER1, ARHGAP23P1, MTCO2P6, TUBB8, ATOH1, RP11-719N22.1,
RCN1P1, RP11-983G14.5, UGT2B10, RP11-74D3.2, RP11-49I11.2, RP11-641A6.5, LA16C-60H5.7, RP11-444B24.2, RP11-497J7.1, TCP10L2, RP11-493G17.4, TUBA3E, RP11-259P15.1, RP11-566K19.11, RPL7AP73, OR13C4, MYOM3, HS6ST1P1, SETP8, ZNF285CP, NMNAT1P4, CFC1, DCTN5, SHC4, IGLV3-26,
OTOL1, PRSS54, KNCN, DROSHA, DGAT2L6, KRT8P11, LBP, RNASEH1P2, TUBB3P1, SLC25A2, RARRES2, OR2L1P, PPM1AP1, P2RX2, RP11-390F10.3, PPP1R1AP2, SRGAP1, OR4C45, SMPD4P2, OR51T1, CTB-60B18.10, TBC1D21, OR52B4, AC226119.4, RP11-762I7.5,
CTB-50L17.2, RCC2P7, VN1R79P, RP11-136C24.3, AC068657.2, MTAPP1, AC009313.2, KCNB2, RP5-837I24.1, CIMIP1, CHGB, MFAP3L, CFHR4, FEM1A, RP11-104C4.2, SLC13A2, OR9Q2, OR51G2, RP11-399D15.1, AWAT1, ZSCAN12P1, FEZF1, HMGB3P12, PRAMEF12, HLA-T
